P7
Caenorhabditis elegans, WormBase anatomy annotations

The seventh (count from anterior-most) of twelve postembryonic blast cells for ventral cord motorneurons, ventral hypodermis, vulva, male preanal ganglion; ventral hypodermis in L1.

Identifier: WBbt:0006776
Parent terms: is a ventral cord blast cell

Genes expressed here (36):
- apr-1 (Adenomatous polyposis coli protein;Adenomatous polyposis coli protein-related protein 1): WBPaper00003991
- ceh-20 (Homeobox protein ceh-20): WBPaper00025016
- cul-2 (Cullin-2): WBPaper00003829
- cye-1 (G1/S-specific cyclin-E): WBPaper00005708
- daf-12 (Nuclear hormone receptor HR3;Nuclear hormone receptor family member daf-12): WBPaper00004181
- daf-3 (Smad protein daf-3): WBPaper00002915
- dpy-19 (C-mannosyltransferase dpy-19): WBPaper00004437
- dpy-7 (Cuticle collagen dpy-7): WBPaper00002736
- dre-1 (F-box domain-containing protein;F-box protein dre-1): WBPaper00029151
- egl-18 (Putative transcription factor egl-18): WBPaper00006429
- elt-3 (Transcription factor elt-3): WBPaper00003515
- ets-4 (Transcription factor ets-4): WBPaper00004512
- flp-21 (GLGPRPLRF-amide): WBPaper00024197
- hbl-1 (C2H2-type domain-containing protein;Hunchback-like protein): WBPaper00003392; WBPaper00005909
- hlh-3 (Helix-loop-helix protein 3): WBPaper00031977
- let-502 (Rho-associated protein kinase let-502): WBPaper00003517
- let-70 (Ubiquitin-conjugating enzyme E2 2): WBPaper00002501
- lin-14 (Protein lin-14): WBPaper00001137
- lin-39 (Homeobox protein lin-39): WBPaper00027035; WBPaper00027690
- lpr-1 (Lipocalin domain-containing protein;Lipocln_cytosolic_FA-bd_dom domain-containing protein): WBPaper00032973
- mab-5 (Homeobox protein mab-5): WBPaper00001798 | uncertain, WBPaper00001639
- mig-15 (Serine/threonine-protein kinase mig-15): uncertain, WBPaper00032247
- nhr-25 (Nuclear hormone receptor family member nhr-25): WBPaper00004124
- nhr-40 (Nuclear hormone receptor family member nhr-40): WBPaper00028428
- pax-3 (Paired box protein 3 homolog): WBPaper00049356
- plx-1 (Sema domain-containing protein): WBPaper00005257
- pry-1 (Axin-like protein pry-1): WBPaper00005278
- psa-3 (Transcriptional coregulator psa-3): WBPaper00027741
- qua-1 (Protein qua-1): WBPaper00027129
- ref-2 (Zinc finger transcription factor ref-2): WBPaper00005355; WBPaper00029055; WBPaper00042262 | uncertain, WBPaper00033076
- unc-40 (Netrin receptor unc-40): WBPaper00002571
- unc-6 (Netrin unc-6): WBPaper00002378; WBPaper00036072
- unc-73 (CRAL-TRIO domain-containing protein;DH domain-containing protein;Rho guanine nucleotide exchange factor 26;Triple functional domain protein): WBPaper00003027; WBPaper00026785
- unc-83 (KASH domain-containing protein;Nuclear migration protein unc-83): WBPaper00005053
- vab-15 (Homeobox protein vab-15): WBPaper00004685
- wrt-8 (Warthog protein 8 N-product): WBPaper00003717
